# Breast_Abba07_24genes

Organism: Homo sapiens
Source: GeneSigDB
Tissue: Breast
Study organism: Human
Platform: SAGE
Source paper: PMID 17855657, Table2b1

Table 2. Meta-analysis  Cross-Validated SAGE Transcripts as Poor-Prognosis Breast Cancer Biomarkers; Down-modulated genes negatively associated with the variables analyzed 

Genes (16):
- MLPH (melanophilin)
- RHBDF1 (rhomboid 5 homolog 1)
- PHF3 (PHD finger protein 3)
- LAPTM4A (lysosomal protein transmembrane 4 alpha)
- CELSR2 (cadherin EGF LAG seven-pass G-type receptor 2)
- QDPR (quinoid dihydropteridine reductase)
- SPTAN1 (spectrin alpha, non-erythrocytic 1)
- YPEL5 (yippee like 5)
- SEMA3C (semaphorin 3C)
- COPZ1 (coat protein complex I subunit zeta 1)
- PDCD4 (programmed cell death 4)
- GLUD1 (glutamate dehydrogenase 1)
- BTBD7 (BTB domain containing 7)
- KIAA0040 (KIAA0040)
- DHRS7 (dehydrogenase/reductase 7)
- TRAF5 (TNF receptor associated factor 5)
